Organism: Macaca mulatta
Source: Gene Ontology annotations
Aspect: biological process
Evidence codes: IBA biological aspect of ancestor; IEA electronic annotation; ISS sequence or structural similarity

Genes annotated directly (3):
- AKIRIN1 (akirin 1): involved in, IBA; IEA
- ANXA1 (annexin A1): involved in, IEA
- MSTN (myostatin): involved in, IEA; ISS

GO term: myoblast migration involved in skeletal muscle regeneration
The process in which a myoblast migrates along an entire fiber to the site of injury. A myoblast is a mononucleate cell type that, by fusion with other myoblasts, gives rise to the myotubes that eventually develop into skeletal muscle fibers.
Identifier: GO:0014839
Parent terms: is a myoblast migration; part of skeletal muscle tissue regeneration
